Organism: Drosophila melanogaster
Source: Gene Ontology annotations
Aspect: cellular component
Evidence codes: IBA biological aspect of ancestor; IEA electronic annotation; ISM sequence model; ISS sequence or structural similarity; TAS traceable author statement

Genes annotated directly (30):
- bonsai (bonsai): part of, TAS PMID:17927810; ISS; IBA; ISS PMID:11279123; 1 more
- CG4882 (uncharacterized protein): part of, ISS
- mRpS10: part of, TAS PMID:17927810; IEA; ISS; ISS PMID:11279123
- mRpS11: part of, TAS PMID:17927810; IBA; ISS PMID:11279123; ISS PMID:11402041
- mRpS14: part of, TAS PMID:17927810; IBA
- mRpS16: part of, TAS PMID:17927810; ISS; IBA; ISS PMID:11279123; 1 more
- mRpS17: part of, TAS PMID:17927810; IEA; IBA; ISS; 2 more
- mRpS18A: part of, IBA
- mRpS18B: part of, TAS PMID:17927810; IBA; ISS PMID:11279123; ISS PMID:11402041
- mRpS18C: part of, TAS PMID:17927810; IBA; ISS PMID:11279123
- mRpS2: part of, TAS PMID:17927810; IBA; IEA; ISS PMID:11279123; 1 more
- mRpS21: part of, TAS PMID:17927810; ISS PMID:11279123
- mRpS22: part of, TAS PMID:17927810; ISS; IBA
- mRpS23: part of, TAS PMID:17927810
- mRpS24: part of, TAS PMID:17927810; ISS; ISS PMID:11279123
- mRpS25: part of, TAS PMID:17927810; ISS; IBA
- mRpS26: part of, TAS PMID:17927810; IEA; ISS; IBA
- mRpS28: part of, TAS PMID:17927810; IBA
- mRpS29: part of, TAS PMID:17927810; ISS; IBA
- mRpS30: part of, TAS PMID:17927810
- mRpS31: part of, TAS PMID:17927810; IEA
- mRpS33: part of, TAS PMID:17927810
- mRpS34: part of, TAS PMID:17927810; IBA
- mRpS35: part of, TAS PMID:17927810; ISS; IBA
- mRpS5: part of, TAS PMID:17927810; IBA; IEA; ISS PMID:11279123
- mRpS6: part of, TAS PMID:17927810; ISS; IBA; ISS PMID:11279123; 1 more
- mRpS7: part of, TAS PMID:17927810; ISS; IBA; ISS PMID:11279123
- mRpS9: part of, TAS PMID:17927810; ISS; IBA
- mt:srRNA: part of, ISM PMID:1455227
- tko (technical knockout): part of, TAS PMID:17927810; ISS PMID:11279123; ISS PMID:11402041

GO term: mitochondrial small ribosomal subunit
The smaller of the two subunits of a mitochondrial ribosome.
Identifier: GO:0005763
Synonyms: mitochondrial ribosomal small subunit complex; mitochondrial ribosomal SSU complex
Parent terms: is a organellar small ribosomal subunit; is a mitochondrial protein-containing complex; part of mitochondrial ribosome
